Structure: mitotic domain 4
Species: Drosophila melanogaster
Database: Alliance of Genome Resources curated wild-type expression
Description: Bilaterally symmetric domain occupying the posterior tip of the germ band. Mitosis begins just when germ band elongation starts.
Identifier: FBbt:00000063
Synonyms: mitotic domain14-4
Parent terms: is a mitotic domain; part of stage 8 embryo

Genes expressed here (1):
- mod (modulo): (embryonic stage 9, immunohistochemistry) PMID:1425581; (embryonic stage 8, immunohistochemistry) PMID:1425581; 1 more
